# oxygen transport

Organism: Mus musculus
Source: Gene Ontology annotations
Aspect: biological process
Evidence codes: IBA biological aspect of ancestor; IDA direct assay; IEA electronic annotation; IMP mutant phenotype; ISO sequence orthology; NAS non-traceable author statement

The directed movement of oxygen (O2) into, out of or within a cell, or between cells, by means of some agent such as a transporter or pore.

Genes annotated directly (10):
- Bpgm (2,3-bisphosphoglycerate mutase): acts upstream of or within, IMP PMID:32966787
- Chd4 (chromodomain helicase DNA binding protein 4): acts upstream of or within, ISO
- Hba-a1 (hemoglobin alpha, adult chain 1): involved in, IEA; IBA
- Hba-x (hemoglobin X, alpha-like embryonic chain in Hba complex): involved in, NAS PMID:7008862; IEA; IBA; ISO
- Hbb-b1 (hemoglobin, beta adult major chain): acts upstream of or within, IMP PMID:12127975 | involved in, IEA; IBA
- Hbb-b2 (hemoglobin, beta adult minor chain): involved in, IEA; IBA; ISO
- Hbb-bh1 (hemoglobin Z, beta-like embryonic chain): involved in, NAS PMID:7008862; IEA; IBA
- Hbb-y (hemoglobin Y, beta-like embryonic chain): involved in, NAS PMID:7008862; IEA; IBA; ISO
- Mb (myoglobin): involved in, IEA; IBA; ISO
- Ngb (neuroglobin): acts upstream of or within, IDA PMID:11029004 | involved in, IBA

Genes annotated directly: involved in, IEA (4):
Cygb Hbb-bh2 Hbq1a Hbq1b

Complexes and other annotated entities (2):
- Early embryonic hemoglobin complex: involved in, NAS PMID:7008862
- Embryonic hemoglobin complex: involved in, NAS PMID:7008862

Identifier: GO:0015671
Parent terms: is a gas transport
